SAA4
Homo sapiens, miEAA, NPInter mature

microRNAs (20):
hsa-miR-2278, hsa-miR-4324, hsa-miR-3175, hsa-miR-4319, hsa-miR-637, hsa-miR-3144-3p, hsa-miR-125b-1-3p, hsa-miR-4296, hsa-miR-4322, hsa-miR-125a-3p, hsa-miR-10a-3p, hsa-miR-339-3p, hsa-miR-10b-3p, hsa-miR-644a, hsa-miR-670-3p, hsa-miR-4265, hsa-miR-504-5p, hsa-miR-595, hsa-miR-147a, hsa-miR-4284
